Organism: Homo sapiens
Source: miEAA, miRPathDB Reactome mature

microRNAs (5):
hsa-miR-3138, hsa-miR-3619-3p, hsa-miR-6816-3p, hsa-miR-6886-3p, hsa-miR-938

microRNA set: Platelet homeostasis
